Disease: polymyalgia rheumatica
Species: Danio rerio
Database: Alliance of Genome Resources disease annotations
Description: A collagen disease that is characterized by pain, stiffness, and tenderness of the proximal muscle groups including the shoulder, pelvic girdle and the neck.
Identifier: DOID:853
Synonyms: Forestier Certonciny Syndrome; Peri-Extra-Articular Rheumatism; Rhizomelic Pseudopolyarthritides; Rhizomelic Pseudopolyarthritis
Parent terms: is a rheumatic disease; is a myopathy; is a primary immunodeficiency disease; is a collagen disease
Evidence codes: IEA electronic annotation

Associated genes (22):
- crp5 (c-reactive protein, pentraxin-related 5): marker via orthology, IEA based on CRP (Hsa)
- mhc1zca (major histocompatibility complex class I ZCA): implicated via orthology, IEA based on HFE (Hsa)
- mhc1uba (major histocompatibility complex class I UBA): implicated via orthology, IEA based on HFE (Hsa)
- pecam1b (platelet and endothelial cell adhesion molecule 1b): marker via orthology, IEA based on PECAM1 (Hsa)
- crp4 (C-reactive protein 4): marker via orthology, IEA based on CRP (Hsa)
- pecam1a (platelet and endothelial cell adhesion molecule 1a): marker via orthology, IEA based on PECAM1 (Hsa)
- mhc1zja (major histocompatibility complex class I ZJA): implicated via orthology, IEA based on HFE (Hsa)
- apcs (amyloid P component, serum): marker via orthology, IEA based on CRP (Hsa)
- mhc1uma (major histocompatibility complex class I UMA): implicated via orthology, IEA based on HFE (Hsa)
- hbl1 (hexose-binding lectin 1): implicated via orthology, IEA based on MBL2 (Hsa)
- mhc1zfa (major histocompatibility complex class I ZFA): implicated via orthology, IEA based on HFE (Hsa)
- mhc1zba (major histocompatibility complex class I ZBA): implicated via orthology, IEA based on HFE (Hsa)
- mhc1zea (major histocompatibility complex class I ZEA): implicated via orthology, IEA based on HFE (Hsa)
- crp6 (C-reactive protein 6): marker via orthology, IEA based on CRP (Hsa)
- hbl4 (hexose-binding lectin 4): implicated via orthology, IEA based on MBL2 (Hsa)
- mmp30 (matrix metallopeptidase 30): marker via orthology, IEA based on MMP3 (Hsa)
- mbl2 (mannose binding lectin 2): implicated via orthology, IEA based on MBL2 (Hsa)
- crp3 (C-reactive protein 3): marker via orthology, IEA based on CRP (Hsa)
- mhc1zda (major histocompatibility complex class I ZDA): implicated via orthology, IEA based on HFE (Hsa)
- crp7 (C-reactive protein 7): marker via orthology, IEA based on CRP (Hsa)
- crhb (corticotropin releasing hormone b): implicated via orthology, IEA based on CRH (Hsa)
- hbl2 (hexose-binding lectin 2): implicated via orthology, IEA based on MBL2 (Hsa)
